# Cornelia de Lange syndrome

Organism: Drosophila melanogaster
Source: Alliance of Genome Resources disease annotations
Evidence codes: IEA electronic annotation

A syndrome that is characterized by slow growth before and after birth, intellectual disability that is usually severe to profound, skeletal abnormalities involving the arms and hands, and distinctive facial features.

Associated genes (6):
- Mau2 (Mau2 sister chromatid cohesion factor): implicated via orthology, IEA based on MAU2 (Hsa)
- Nipped-B (Nipped-B): implicated via orthology, IEA based on NIPBL (Hsa), nipblb (Dre); IEA based on NIPBL (Hsa) | implicated, CEA (Nipped-B<407>) PMID:26544867; CEA (Nipped-B<292.1>) PMID:26544867
- pds5 (precocious dissociation of sisters 5): implicated via orthology, IEA based on Pds5a (Mmu)
- SMC1 (Structural maintenance of chromosomes 1): implicated via orthology, IEA based on smc1al (Dre)
- SMC3 (Structural maintenance of chromosomes 3): implicated via orthology, IEA based on smc3 (Dre)
- vtd (verthandi): implicated via orthology, IEA based on MCD1 (Sce), rad21a (Dre)

Further genes annotated to more specific terms (1):
- fs(1)h (female sterile (1) homeotic)

Identifier: DOID:11725
Synonyms: BDLS; Brachmann De Lange syndrome; CDL; CDLS; de Lange's syndrome; de Lange syndrome
Parent terms: is a monogenic disease; is a chromosomal disease; is a intellectual disability; is a syndrome; is a Multiple Abnormalities
Child terms with annotated genes: Cornelia de Lange syndrome 6 (1); Cornelia de Lange syndrome 1 (1); Cornelia de Lange syndrome 2 (1); Cornelia de Lange syndrome 3 (1); Cornelia de Lange syndrome 4 (1)
